Ocular Neovascularization
Mus musculus, Rat Genome Database disease ontology annotations

Formation of new blood vessels invading the cornea, the retina, or the choroid.

Identifier: DOID:9002493
Synonyms: neovascularization within the eye
Parent terms: is a eye disease; is a Neovascularization, Pathologic
Child terms with annotated genes: corneal neovascularization (21); Choroidal Neovascularization (47); Retinal Neovascularization (16)
Evidence codes: IDA direct assay

Genes annotated directly (1):
- Pecam1 (platelet/endothelial cell adhesion molecule 1): treatment, IDA PMID:20538980

Further genes annotated to more specific terms (67):
Tlr2, Stat3, Crp, Hc, Tyr, Itgav, Agtr1a, Ccr2, H2-Q4, Hgf, Cfb, Ptch1, H2-M2, Igf1r, Gli1, Nf1, Il2, Mmp13, Muc4, Tnfaip6, Lrp1, Mmp2, Ccr5, Ddr2, Tymp,
Cfh, Adipoq, Kdr, Aoc3, Pparg, Agt, Dll4, Il1rn, Il10, Cx3cr1, Ctcf, Ccr3, Nrl, Eln, Il17a, Fas, Loxl1, Ikbkb, Icam1, Ndp, F7, Il18, Fgf2, Epha2, C2,
Serpine1, Vegfa, Jam3, Sod1, Ccl2, Bmp4, Mtor, Htra1, Lep, Mmp9, Flt1, Serpinf1, Smo, Cth, Cd36, Vegfb, Hif1a
